Organism: Homo sapiens
Source: Human Phenotype Ontology gene annotations

Genes with this phenotype in their diseases (1):
- COL3A1 (collagen type III alpha 1 chain): autosomal dominant Ehlers-Danlos syndrome, vascular type (OMIM:130050, 1/1)

Phenotype: Combined cystic and ground-glass pattern on pulmonary HRCT
Co-occurrence of the cystic pattern and the ground-glass pattern on pulmonary high-resolution computed tomography,
Identifier: HP:0025395
Parent terms: is a Pulmonary opacity
